Organism: Homo sapiens
Source: ChEA3 tissue library, upper GI
Content: genes co-expressed with the factor in samples of this tissue

Co-expressed genes (300):
TUBB8P7, CD27, H3P4, CDIPTOSP, MYH2, RP13-33H18.1, RP11-104G3.2, CA3, XX-FW81066F1.2, LRRC38, KRT23, NBEAP3, ANKRD20A2P, ENPP7P1, ULK4P2, PCBP2, RP11-27I1.4, H3C13, GS1-259H13.13, ABHD16A, KRT8P46, FAM25G, RP11-23J9.7, LRRC37A15P, RP11-384K6.6,
RP11-611O2.3, RP11-343C2.9, AC093724.2, CSPG4P13, IFNWP19, HNRNPA1P7, RP11-119D9.4, ST3GAL1P1, FAM91A3P, TRIM17, RP11-346J10.2, RP11-50E11.2, GAPDHS, RP11-55J15.2, SPDYE18, ZBTB32, DUXAP8, MALL, TUBA3D, RPL23AP1, SPTLC1P1, AC004381.8, RNF2P1, AC010547.9, IGHE,
RP13-210D15.9, NLRP3P1, AC068279.3, MYADM, RP11-73B2.6, XXBAC-BPG181B23.6, RP11-495P10.10, DDIT4L, RP11-404P21.9, AF011889.5, PKD1L3, OR8T1P, TSSK2, RP11-262H14.11, TP53TG3D, HCG22, ZBTB45P1, KRT18P7, RP11-551L14.8, CDRT15P1, TRGV2, CTD-2547E10.6, BMS1P3, SAA2-SAA4, NBPF7P,
CDRT15, SIGLEC22P, SAA4, LDC1P, HPD, RP11-392E22.5, CALML3, PDZK1P1, AC027682.1, CPSF1P1, TSSK1B, NDUFV2P1, RP11-274B21.13, AQP2, AL450992.6, RP11-690I21.3, FAM25BP, RP11-69H7.2, RP11-885B4.2, GPR79P, RP11-346M5.1, UBE2L4, CLDN34, RP11-100G15.12, NUP210P3,
BMS1P7, RP11-84A14.6, OS9, CCM2L, TUBA3E, PRSS51, PPP1R2P1, RP11-274B21.2, WHR1B, RP11-369J21.13, CTD-2285G11.1, SERTM2, RP11-141C7.5, RP11-403I13.9, XXBAC-BPG32J3.20, ADAM21, AGAP13P, DEFB109B, PCBP2P1, FMO2, ANKRD20A17P, ACOT6, CH17-478G19.2, IFITM4P, AC096579.13,
AP005242.1, TRBV27, RP11-303G3.6, IGKJ2, RP11-58C22.1, MT1DP, RP11-403P17.5, KRTAP5-2, AC010642.2, RP11-23J9.6, AC114737.3, CYP4F25P, OR5BK1P, CLCA3P, AC007272.3, HHATL, TPBGL, CYP4A26P, RP11-1036E20.7, RP11-723O4.3, PGBD4P3, RP11-192N10.2, RAB40AL, RP11-15B24.3, ACTG1P10,
MED28P7, KRT18P60, OR7E28P, AC003958.1, KRT41P, RP11-1280N14.3, AC018804.6, AC131097.4, C5orf67, SNX18P26, CD101, TMSB4XP6, OR6E1P, RP3-511B24.5, DPPA2P4, CTC-250P20.2, OOSP1, RAET1G, IGKJ1, RP5-1173I20.1, NBPF5P, CATSPERZ, RP11-1221G12.2, RP11-645C24.4, RP11-96A1.4,
CYP27B1, AP002884.2, REG3G, OR5BA1P, RP11-236F9.2, MYBPC1, KRT8P47, VWFP1, SIGLEC6, RNY4P13, RBMY2BP, RP3-465N24.5, ANTXRLP1, SFTA3, OR1H1P, PARP4P3, RP11-193F5.4, RP11-65N13.6, TTN, GCSHP3, ANKRD18CP, UBE2L2, AC007389.1, BP-2171C21.2, NUS1P2,
IGHGP, RP11-702H23.2, ANTXRL, RP11-231I13.2, AC055876.1, IMPA1P1, RBMY2CP, RBMY2DP, ZNF705EP, OR5BT1P, OR52V1P, HMGN2P27, IGKJ4, KCNK4, RP11-119F19.4, CTD-2575K13.6, GRIFIN, RP5-1065J22.4, RP11-403I13.4, FAM90A12, NRN1L, BMS1P21, TRGV1, KRT18P34, CTD-2313N18.7,
MRPS6P2, RP11-402G3.5, RP11-848G14.2, RBBP4P2, RPL23AP51, BMS1P2, AC012501.3, AC144568.4, MAL2, CPO, RP11-157L3.6, TRGV3, MYOT, RP11-81A22.5, IL9RP3, CYP2G1P, AKR1C8, DPYS, RNF126P1, RP11-506K19.1, AC073464.7, RP11-508N22.9, FDPSP7, RP11-403F21.4, SPATA20P1,
RPL29P23, UBE2Q2P11, CACNA1S, FRG2KP, E2F4, POLDIP2, TRGV4, RP11-132M7.2, YTHDF3, EIF4BP2, ORM1, LDHAL6B, AC092835.2, RP11-12A20.11, MAGEB17, RP11-402G3.3, HSD3BP5, AF001550.9, TRGV5, OR6F1, UMOD, FAM187B2P, CSPG4P11, RP13-228J13.10, ANKRD18B,
UOX, SLC25A24P1, ALDH3B2, DRC11L, SAA1, CAPN3, MUC22, ENPP7P4, ZP3RP, CEACAM20, PFN1P10, LILRA3, SLC6A21P, LA16C-306E5.2, KRT37, C3orf85, HSFY2, IGKV3OR2-268, CYP4F23P, BEND3P3, CTB-75G16.1, AC243587.1, HMGN2P5, RP11-119J18.1, RIOX1

Transcription factor: ZNF174 (zinc finger protein 174)
